arachidonate 12(R)-lipoxygenase activity
Mus musculus, Gene Ontology annotations

Catalysis of the reaction: arachidonate + O2 = (5Z,8Z,10E,12R,14Z)-12-hydroperoxyicosa-5,8,10,14-tetraenoate.

Identifier: GO:0106237
Parent terms: is a oxidoreductase activity, acting on single donors with incorporation of molecular oxygen, incorporation of two atoms of oxygen
Aspect: molecular function
Evidence codes: IEA electronic annotation; ISO sequence orthology; ISS sequence or structural similarity

Genes annotated directly (1):
- Alox12b (arachidonate 12-lipoxygenase, 12R type): enables, ISS; ISO; IEA
